Organism: Caenorhabditis elegans
Source: Gene Ontology annotations
Aspect: molecular function
Evidence codes: IBA biological aspect of ancestor; IDA direct assay; IEA electronic annotation

Genes annotated directly (6):
- cbs-1 (Cystathionine beta-synthase cbs-1): enables, IDA PMID:22240119
- cysl-1: enables, IDA PMID:24100226; IEA; IBA
- cysl-2: enables, IDA PMID:24100226; IEA; IBA
- cysl-3: enables, IDA PMID:24100226; IEA; IBA
- cysl-4: enables, IEA; IBA
- F59A7.7: enables, IBA

GO term: cysteine synthase activity
Catalysis of the reaction: O3-acetyl-L-serine + hydrogen sulfide = L-cysteine + acetate.
Identifier: GO:0004124
Synonyms: cysteine synthase activity, acting on O-acetyl-L-serine
Parent terms: is a transferase activity, transferring alkyl or aryl (other than methyl) groups
